# 19808870-ST1

Organism: Homo sapiens
Source: Harmonizome dataset GeneSigDB Published Gene Signatures
Set type: PubMedID
Association: gene-PubMedID associations by PubMedID of publication reporting gene signature
Measurement: association by data aggregation

Genes (763):
AAK1 ABI1 ABL1 ABL2 ACAD10 ACVR1 ACVR1B ACVR1C ACVR2A ACVR2B ACVRL1 ADAM9 ADCK1 ADCK2 ADCK5 ADK ADRA1A ADRA1B ADRB2 AGER AGK AGTR2 AK1 AK2 AK3
AK4 AK5 AK7 AK8 AK9 AKAP1 AKAP11 AKAP13 AKAP3 AKAP4 AKAP5 AKAP6 AKAP7 AKAP8 AKT1 AKT2 AKT3 ALDH18A1 ALK ALPK1 ALPK2 ALPK3 AMHR2 ANGPT4 ANKK1
APPL1 ARAF ATM ATR AURKA AURKB AURKC AVPR1A AVPR1B AXL AZU1 BCKDK BCR BDKRB2 BLK BLNK BMP2K BMPR1A BMPR1B BMPR2 BMX BRAF BRD2 BRDT BRSK1
BRSK2 BTK BUB1 BUB1B CAMK1 CAMK1D CAMK1G CAMK2A CAMK2B CAMK2D CAMK2G CAMK4 CAMKK1 CAMKK2 CAMKV CARD10 CARD14 CASK CCL2 CCL4 CD3E CD4 CD7 CDADC1 CDC42BPA
CDC42BPB CDC42BPG CDC42SE2 CDC7 CDK1 CDK10 CDK11A CDK12 CDK13 CDK14 CDK15 CDK16 CDK17 CDK18 CDK19 CDK2 CDK20 CDK3 CDK4 CDK5 CDK5R1 CDK5R2 CDK5RAP1 CDK5RAP3 CDK6
CDK7 CDK8 CDK9 CDKL1 CDKL2 CDKL3 CDKL5 CDKN1A CDKN1B CDKN1C CDKN2B CDKN2C CDKN2D CDKN3 CERK CERT1 CHEK1 CHEK2 CHKA CHKB CHRM1 CHUK CILK1 CINP CIT
CKB CKM CKMT1A CKMT2 CKS1B CKS2 CLK1 CLK2 CLK3 CLK4 CMPK1 CNKSR1 COASY COPB2 COQ8B CRKL CSF1R CSK CSNK1A1 CSNK1A1L CSNK1D CSNK1E CSNK1G1 CSNK1G2 CSNK1G3
CSNK2A1 CSNK2A2 CSNK2B CXCL10 DAPK1 DAPK2 DAPK3 DBF4 DCK DCLK1 DCLK2 DCLK3 DDR1 DDR2 DGKA DGKB DGKD DGKE DGKG DGKI DGKQ DGKZ DGUOK DLG1 DLG2
DLG3 DLG4 DMPK DNAJC3 DOK1 DTYMK DUSP1 DUSP10 DUSP2 DUSP22 DUSP4 DUSP5 DUSP6 DUSP7 DUSP8 DYRK1A DYRK1B DYRK2 DYRK3 DYRK4 EDN2 EEF2K EGFR EIF2AK1 EIF2AK2
EIF2AK3 EIF2AK4 ELP1 EPHA1 EPHA2 EPHA3 EPHA4 EPHA5 EPHA6 EPHA7 EPHA8 EPHB1 EPHB2 EPHB3 EPHB4 EPHB6 ERBB2 ERBB3 ERBB4 ERN1 ETNK1 ETNK2 EVI5L EXOSC10 FASTK
FCSK FER FES FGFR1 FGFR2 FGFR3 FGFR4 FGR FLT1 FLT3 FLT4 FN3K FN3KRP FRK FXN FYB1 FYN GAK GALK1 GALK2 GAP43 GCK GFRA2 GK GK2
GMFB GMFG GNE GRK1 GRK2 GRK3 GRK4 GRK5 GRK6 GRK7 GSK3A GSK3B GTF2H1 GUCY2C GUCY2D GUCY2F GUK1 HASPIN HCK HIPK1 HIPK2 HIPK3 HIPK4 HK1 HK2
HK3 HSPB8 HUNK IGF1R IKBKB IKBKE IL2 ILK ILKAP INSR INSRR IP6K1 IP6K2 IP6K3 IPMK IPPK IQCH IRAK1 IRAK2 IRAK3 IRS1 ITGB1BP1 ITK ITPK1 ITPKA
ITPKB ITPKC JAK1 JAK2 JAK3 KALRN KDR KHK KIF13B KIT KSR2 LAMTOR3 LATS1 LATS2 LCK LCP2 LIMK1 LIMK2 LMTK1 LMTK2 LMTK3 LRRK1 LTK LYN MAGI3
MAK MALT1 MAP2K1 MAP2K2 MAP2K3 MAP2K4 MAP2K5 MAP2K6 MAP2K7 MAP3K1 MAP3K10 MAP3K11 MAP3K12 MAP3K13 MAP3K14 MAP3K19 MAP3K2 MAP3K3 MAP3K4 MAP3K5 MAP3K6 MAP3K7 MAP3K8 MAP3K9 MAP4K1
MAP4K2 MAP4K3 MAP4K4 MAP4K5 MAPK1 MAPK10 MAPK11 MAPK12 MAPK13 MAPK14 MAPK15 MAPK3 MAPK4 MAPK6 MAPK7 MAPK8 MAPK8IP1 MAPK8IP2 MAPK8IP3 MAPK9 MAPKAPK2 MAPKAPK3 MAPKAPK5 MARCHF4 MARK1
MARK2 MARK3 MARK4 MAST1 MAST2 MAST3 MASTL MATK MBIP MECOM MELK MERTK MET MINK1 MKNK1 MKNK2 MLKL MOS MPP1 MPP2 MPP3 MPZL1 MRC2 MST1R MTOR
MUSK MVD MVK MYLK MYLK2 MYLK3 MYO3A MYO3B NADK NAGK NBEA NEK1 NEK10 NEK11 NEK2 NEK3 NEK4 NEK6 NEK7 NEK8 NEK9 NLK NME1 NME2 NME3
NME4 NME5 NME6 NME7 NME8 NPR1 NPR2 NRBP1 NRBP2 NRG3 NTRK1 NTRK2 NTRK3 NUAK1 NUAK2 OXSR1 PACSIN1 PAG1 PAK1 PAK2 PAK3 PAK4 PAK5 PAK6 PANK1
PANK3 PANK4 PAPSS1 PAPSS2 PASK PBK PCK1 PCK2 PDGFRA PDGFRB PDIK1L PDK1 PDK2 PDK3 PDK4 PDLIM5 PDPK1 PDXK PFKFB1 PFKFB2 PFKFB3 PFKFB4 PFKL PFKM PFKP
PGK1 PGK2 PHKA1 PHKA2 PHKG1 PHKG2 PI4K2A PI4K2B PI4KA PI4KB PICK1 PIK3C2A PIK3C2B PIK3C2G PIK3CA PIK3CB PIK3CG PIK3R2 PIK3R3 PIK3R4 PIM1 PIM2 PINK1 PIP4K2A PIP4K2B
PIP4K2C PIP5K1A PIP5KL1 PITPNM3 PKIA PKIB PKLR PKM PKMYT1 PKN1 PKN2 PKN3 PLK1 PLK2 PLK4 PMVK PNKP PPP1R17 PPP1R1B PPP1R3D PPP2CA PPP2CB PPP4C PRKAA2 PRKACA
PRKACB PRKACG PRKAG1 PRKAG3 PRKAR1A PRKAR2A PRKAR2B PRKCA PRKCB PRKCD PRKCE PRKCG PRKCH PRKCI PRKCQ PRKCSH PRKCZ PRKD1 PRKD2 PRKD3 PRKDC PRKG1 PRKG2 PRKRA PRKX
PRKY PRP4K PRPS1 PRPS1L1 PRPS2 PRPSAP1 PRPSAP2 PSKH1 PSKH2 PTK2 PTK2B PTK6 PTK7 PTPN5 PTPRG PTPRJ PTPRR PTPRT PXK RAC1 RAF1 RAPGEF3 RAPGEF4 RASGRF2 RBKS
RET RFK RIOK1 RIOK3 RIPK1 RIPK2 RIPK3 RIPK4 RNASEL ROCK1 ROCK2 ROPN1L ROR1 ROR2 ROS1 RP2 RPRD1A RPS6KA1 RPS6KA2 RPS6KA3 RPS6KA4 RPS6KA5 RPS6KA6 RPS6KB1 RPS6KB2
RPS6KC1 RPS6KL1 RYK SCYL1 SCYL2 SCYL3 SEPHS1 SEPHS2 SGK1 SGK2 SGK3 SHC1 SHPK SIK1 SIK2 SIK3 SKAP1 SLK SMAD7 SMG1 SNRK SOCS1 SOCS5 SPA17 SPEG
SPHK1 SPHK2 SQSTM1 SRC SRMS SRPK1 SRPK2 SRPK3 STK10 STK11 STK16 STK17A STK17B STK24 STK25 STK3 STK31 STK32A STK32B STK32C STK33 STK35 STK36 STK38 STK38L
STK39 STK4 STK40 STKLD1 STRADA STRADB STYK1 SYK TAF1 TAF1L TAOK1 TAOK2 TAOK3 TBCK TBK1 TEC TEK TESK1 TESK2 TEX14 TGFBR1 TGFBR2 THNSL1 TIE1 TJP2
TK1 TK2 TKFC TLK1 TLK2 TLR1 TLR3 TLR4 TLR6 TNFRSF10A TNIK TNK1 TNK2 TP53RK TPD52L3 TPK1 TRAT1 TRIB1 TRIB2 TRIB3 TRIM27 TRIO TRPM6 TRPM7 TSKS
TSSK1B TSSK2 TSSK3 TSSK4 TSSK6 TTBK1 TTBK2 TTK TTN TWF1 TWF2 TXK TYK2 TYRO3 UCK1 UCK2 UCKL1 UGP2 UHMK1 ULK1 ULK2 ULK3 ULK4 VRK1 VRK2
VRK3 WEE1 WHR1 WIF1 WNK1 WNK2 WNK3 WNK4 XYLB YES1 YWHAH YWHAQ ZAP70

Study: PMID:19808870
Link: http://genesigdb.org/genesigdb/signaturedetail.jsp?signatureId=19808870-ST1
